Organism: Schizosaccharomyces pombe
Source: Gene Ontology annotations
Aspect: molecular function
Evidence codes: IDA direct assay

Genes annotated directly (1):
- pma1: enables, IDA PMID:1310980

GO term: proton binding
Binding to proton.
Identifier: GO:1901691
Synonyms: hydrogen ion binding
Parent terms: is a cation binding
